Organism: Homo sapiens
Source: Harmonizome dataset GAD Gene-Disease Associations
Set type: disease
Association: gene-disease associations curated from genetic association studies
Measurement: genetic association by data aggregation from genome-wide association and other genetic association studies

Genes (7):
GNRHR, ANOS1, FGFR1, PROK2, KISS1R, PROKR2, KISS1

Gene set: hypogonadism; kallmann syndrome
disease cluster belonging to disease group unknown (Genetic Association Database)
